ZNF560 (zinc finger protein 560)
Homo sapiens, ChEA3 tissue library, hematopoietic

Content: genes co-expressed with the factor in samples of this tissue

Co-expressed genes (300):
BNIP3P30 FRG2JP STRA8 PCDHA2 LIPK KRTAP24-1 CTXN2 RP11-460B17.1 RP1-172I22.1 RP11-521P1.1 ACE3P CTD-2151A2.2 OR1P1 OR5AZ1P KRTAP23-1 OR4A19P OR5AC1 LRRC30 RP11-154D9.1 SLC20A1P2 RP11-509P12.1 ANP32BP2 RP11-96J15.1 OR5B12 OR2B3
HNRNPRP2 OR10H4 KRTAP11-1 RP11-417J1.3 OR5H3P RP11-228G3.1 LY6D RP11-580J4.1 OR2E1P OR4A8 PCP4L1 CTD-2183H9.7 ITM2BP1 PRSS3P5 RBMY2NP GALNS RP11-19P22.2 RP11-84O12.3 RP5-1055C14.6 SPINK14 SDHCP1 RP13-644M16.3 MYOD1 SEMA3E OR51B8P
RNF138P2 AC011999.1 CTD-2007F2.1 SYPL2 CTD-2515C13.1 RP11-541M12.3 RP11-206P5.2 H3-4 TRIM60P13 RP11-221H10.1 OR10Q1 TMEM232 KRTAP12-1 RP11-573C10.1 OR4Q1P HSPA8P13 XXBAC-B476C20.11 CTD-2522B17.8 ASCL5 CTD-2049O17.1 RP11-1137G4.4 RP11-11N6.1 IFNA14 AK3P4 RBM22P3
OR51H2P SPATA31E1 PRAMEF5 FBXO47 POM121L3P RP5-1115A15.2 MTND1P35 PHKG1P2 KRT8P6 DST RP11-296L22.7 C10orf120 CYP2A13 RP3-419C19.3 PCDHB10 RP11-19H6.1 AARS1P1 FAM170A SYT14 RP11-157B13.13 RP11-157B13.3 PARPBP DEFB126 CIMAP1A RP11-1299A16.1
TRAPPC2P7 HNRNPKP5 USP9YP26 RP11-440D17.5 AC006987.6 OR51S1 OR4K5 CTD-2060F24.1 ARHGAP42P3 OR8B4 OR6C69P GML FAM90A28P RP11-371E8.2 KRT18P7 MTND4P21 SLC22A13 CYP11B1 RP11-497J7.4 FAM8A4P CTD-2309H9.4 PCDHA1 RP11-375A20.1 MTCYBP28 SUN5
USP24P1 AC006499.7 RP11-712B9.5 SLC29A4P1 CRP PNLIPRP3 AC006548.26 ANKRD20A10P SPATA3 NANOGNBP2 SELENOV SERTM1 ASB15 PRAMEF15 ADCY10 PRSS41 HMGN1P6 MRPS18BP1 DMRT3 EDDM3A KRT8P23 RARRES2P6 AC009091.1 RP11-87O11.1 FKBP1AP2
C3orf36 FRG2IP OR4K14 RP11-10F11.3 AC011043.2 AC011841.1 DDIT4L TRIM51CP TRMT112P4 C8B AL590762.7 CCDC141 IGHV3-54 RP11-191A15.4 OR4A12P VENTXP5 AC134915.1 AF121897.4 RP11-335L23.2 CKAP4 ZNF886P RP11-685B14.3 RP11-66C24.1 RP11-419L9.1 AP000351.13
RP11-756P10.1 TSPY12P MYH4 GAPDHP56 PPP2R2DP1 RP11-630H24.4 RP11-545A16.3 OR8B2 TRIM51G SOX5P1 RBMY2HP KNG1 RP3-344J20.1 RPS27P12 WASF5P CTD-3051L14.14 OR2K2 RP13-75G22.1 RP11-44K6.5 ECEL1P3 OR8X1P DUX4L51 ADGRA1 BPIFA1 SNAP25
RP13-147D17.1 RP11-635O16.1 AC004837.3 RP11-967K21.2 MTCYBP7 RP4-562J12.1 RP11-598G2.1 RP3-340B19.5 GPSM3 AC138035.3 OR6C68 PRELID3BP3 RP11-90E9.1 PCDHB15 RP11-813B8.1 COX17P1 RARRES2P7 OR5B19P SLC25A18P1 PDIA2 NXNL1 RPL37P25 OR10AB1P OR7E83P NHSL1
KRTAP13-2 RP11-355I22.8 CCT4P1 SPACA4 CTB-49A3.1 CYSTM1 OR1E3 RP11-157K17.5 RP11-331H2.3 OR4L1 AC009947.5 FBXO31 AC000077.2 IRX1P1 IL21 UGT1A4 PCDHA8 GCK EIF3KP2 UGT2B29P MASP2 SLITRK6 RP11-588H23.5 STK17A MYCN
KIF21A ELAVL4 RP11-63N3.2 TAS2R60 CLVS2 SYNDIG1L OR2T10 CTB-47B8.5 ARPC3 HAND2 RP11-547L9.1 TRAV24 PCDHB4 KRT18P55 RGS5 RP11-424E7.3 DUX4L35 MIX23P2 PHYHIPL RP11-690D19.4 PHOX2A RP11-681L4.2 NRCAM RP11-20B24.3 KCNA4
OR4X2 SAMD4A VN1R11P MAB21L1 DDC SNAP91 RP11-498D10.8 STMN2 CNTN2 CR392000.1 MACO1 MARCHF11 RP11-293F5.8 TCF3P1 SLC17A2 TLX2 FAM163B PGAM1P1 VIM2P TRMT6 SCG2 CH17-78J1.1 SHC3 RPL32P26 ZNF648
